# Rathke's pouch hypoplasia

Organism: Mus musculus
Source: Mouse Genome Informatics, Mammalian Phenotype annotations of single-gene genotypes

decrease in the number of normal cells in normal arrangement in the Rathke's pouch, typically resulting in decreased size

Genes whose perturbation gives this phenotype (2):
- Chd7 (chromodomain helicase DNA binding protein 7): Chd7<Gt(S20-7E1)Sor>/Chd7<Gt(S20-7E1)Sor> PMID:17334657
- Wdr11 (WD repeat domain 11): Wdr11<Gt(Ayu21-KBW205)Imeg>/Wdr11<Gt(Ayu21-KBW205)Imeg> PMID:29263200

Identifier: MP:0013350
Synonyms: hypoplastic Rathke's pouch
Parent terms: is a small Rathke's pouch
